KLC2
Homo sapiens, miEAA, NPInter mature

microRNAs (37):
hsa-miR-10a-3p, hsa-miR-10b-3p, hsa-miR-1228-3p, hsa-miR-125a-3p, hsa-miR-125b-1-3p, hsa-miR-1269a, hsa-miR-135a-3p, hsa-miR-143-3p, hsa-miR-1538, hsa-miR-15a-3p, hsa-miR-15b-3p, hsa-miR-16-1-3p, hsa-miR-185-3p, hsa-miR-195-3p, hsa-miR-24-2-5p, hsa-miR-300, hsa-miR-30c-1-3p, hsa-miR-30c-2-3p, hsa-miR-3126-3p, hsa-miR-3154, hsa-miR-3184-5p, hsa-miR-3192-5p, hsa-miR-331-3p, hsa-miR-379-3p, hsa-miR-381-3p,
hsa-miR-409-3p, hsa-miR-424-3p, hsa-miR-4254, hsa-miR-4306, hsa-miR-4319, hsa-miR-4324, hsa-miR-4770, hsa-miR-497-3p, hsa-miR-6088, hsa-miR-624-3p, hsa-miR-661, hsa-miR-6838-5p
